# Nop16

Organism: Mus musculus
Source: miEAA, miRTarBase mature

microRNAs (4):
mmu-miR-298-5p, mmu-miR-363-5p, mmu-miR-709, mmu-miR-804
